Structure: VD3
Species: Caenorhabditis elegans
Database: WormBase anatomy annotations
Description: Ventral cord motor neuron, innervates ventral body muscles, probably reciprocal inhibitor
Identifier: WBbt:0004605
Parent terms: is a ventral cord neuron; is a VD neuron

Genes expressed here (15):
- ced-10 (Ras-related protein ced-10): WBPaper00005004
- ceh-13 (Homeobox protein ceh-13): WBPaper00060123 | enriched, WBPaper00066550
- dop-3 (Dopamine receptor 3): WBPaper00060815
- flp-3 (TPLGTMRF-amide): WBPaper00060815
- ina-1 (Integrin alpha ina-1): WBPaper00057276
- kin-20 (Casein kinase I isoform delta): WBPaper00059048
- lin-39 (Homeobox protein lin-39): WBPaper00059042; WBPaper00060123; WBPaper00062521 | enriched, WBPaper00066550
- lin-41 (Protein lin-41): WBPaper00061922
- mab-5 (Homeobox protein mab-5): WBPaper00060123; WBPaper00062521
- npr-1 (Neuropeptide receptor npr-1): WBPaper00005157
- unc-25 (Glutamate decarboxylase;Glutamate decarboxylase 1): WBPaper00003350; WBPaper00003619; WBPaper00050266; 1 more | enriched, WBPaper00061651
- unc-30 (Homeobox domain-containing protein;Homeobox protein unc-30): WBPaper00059042; WBPaper00060123 | enriched, WBPaper00061651
- unc-46 (Lysosome-associated membrane glycoprotein 5): WBPaper00050266; WBPaper00060815 | enriched, WBPaper00061651
- unc-47 (Vesicular GABA transporter): WBPaper00002911; WBPaper00003619; WBPaper00050266 | enriched, WBPaper00061651
- unc-55 (Nuclear hormone receptor unc-55): WBPaper00041941

Genes expressed here: WBPaper00060123 (20):
ceh-44, unc-62, ceh-48, ceh-89, ceh-21, ceh-74, ceh-30, nsy-7, ceh-20, ceh-38, ceh-18, ceh-82, ceh-88, ceh-39, dve-1, alr-1, ceh-58, ceh-100, zag-1, ceh-41

Genes expressed here: enriched, WBPaper00061651 (52):
unc-70, M04F3.4, mab-9, cle-1, unc-76, nssp-19, unc-18, rilp-1, H14E04.3, C06E7.2, Y67D8C.9, ttr-39, glna-3, aat-3, kcc-2, nac-3, lntl-1, F28E10.1, snb-1, F21D12.3, F14B8.5, T05H10.1, R05D7.3, tpan-1, ears-1,
tent-5, nlp-15, Y53F4B.45, T13A10.2, C46C2.2, cebp-1, ZK121.2, W07E11.1, rskn-1, ZK54.3, eat-6, smvt-1, ctc-3, Y43F8B.2, ctc-2, T20B3.14, F46A8.13, pck-1, mua-3, pfn-1, oig-1, tsp-7, twk-46, madd-4, cah-2,
hsp-70, F58F9.1

Genes expressed here: enriched, WBPaper00061651; WBPaper00066550 (18):
chdp-1, D1079.1, E04F6.10, F54E12.2, flp-15, ida-1, ilys-4, nlp-78, nssp-12, nssp-7, spi-4, twk-43, ubq-1, unc-115, Y54E2A.10, Y64G10A.7, zip-2, ZK380.6

Genes expressed here: enriched, WBPaper00066550 (71):
- des-2 (Acetylcholine receptor DES-2-like protein;Acetylcholine receptor subunit alpha-type des-2)
- F26E4.3 (putative peptidase C1-like protein F26E4.3)
- CD4.1 (Transmembrane protein 119)
- F39B3.7 (Activin_recp domain-containing protein)
- nlp-13 (Neuropeptide-Like Protein)
- msa-1 (uncharacterized protein)
- T07F12.4 (Protein kinase domain-containing protein)
- prk-1 (Serine/threonine-protein kinase 1)
- F55C10.5 (Protein phosphatase 1 regulatory subunit 14B)
- ZK652.8 (uncharacterized protein)
- nssp-32 (Neuropeptide-Like Protein)
- exp-2 (BTB domain-containing protein)
- pdhk-2 (putative)
- ckr-2 (G-protein coupled receptors family 1 profile domain-containing protein)
- str-155 (Serpentine receptor class r-10)
- mboa-1 (O-acyltransferase)
- Y41C4A.17 (ncRNA)
- pccb-1 (Propionyl-CoA carboxylase beta chain, mitochondrial)
- git-1 (Arf-GAP domain-containing protein)
- linc-7 (ncRNA)
- cal-2 (EF-hand domain-containing protein)
- F38B2.4 (Adenylate kinase isoenzyme 1)
- mig-13 (Abnormal cell migration protein 13)
- F22B7.9 (uncharacterized protein)
- mom-5 (Protein mom-5)
- nssp-58 (Protein quiver)
- cwn-2 (Protein Wnt-2)
- nosr-1 (BZIP domain-containing protein)
- hpo-28 (Major sperm protein)
- lrch-1 (Calponin-homology (CH) domain-containing protein)
- lev-11 (Levamisole resistant protein 11;Tropomyosin;Tropomyosin isoforms a/b/d/f;Tropomyosin isoforms c/e)
- acy-4 (adenylate cyclase)
- lgc-50 (Ligand-gated ion channel 50)
- sym-3 (C2 NT-type domain-containing protein)
- aqp-2 (Aquaporin-9)
- F45E1.1 (KfrA_N domain-containing protein)
- npr-25 (G-protein coupled receptors family 1 profile domain-containing protein)
- R10E11.6 (EF-hand domain-containing protein)
- txt-13 (transcellular chaperone signaling (x)cross tissue)
- nas-29 (Zinc metalloproteinase nas-29)
- E04F6.9 (Periplasmic protein)
- faxc-1 (Failed AXon Connections homolog;GST N-terminal domain-containing protein)
- frm-1 (Moesin/ezrin/radixin homolog 1)
- lurp-1 (UPAR/Ly6 domain-containing protein)
- nlp-61 (Neuropeptide-Like Protein)
- unc-57 (Endophilin-A homolog)
- gnrr-1 (G-protein coupled receptors family 1 profile domain-containing protein)
- R05G6.10 (Ras-GEF domain-containing family member 1B;Ras-GEF domain-containing protein)
- hosl-1 (Hormone-sensitive lipase)
- pck-2 (Phosphoenolpyruvate carboxykinase)
- lgc-9 (Neurotransmitter-gated ion-channel ligand binding domain protein)
- btbd-10 (BTB domain-containing protein)
- flp-9 (KPSFVRF-amide 2)
- mboa-7 (Membrane-bound acylglycerophosphatidylinositol O-acyltransferase mboa-7)
- F52D10.2 (PID domain-containing protein)
- acr-9 (AcetylCholine Receptor)
- frpr-7 (G-protein coupled receptors family 1 profile domain-containing protein)
- unc-54 (Myosin-4)
- F11D5.1 (PH domain-containing protein;uncharacterized protein)
- VM106R.1 (BTB domain-containing protein)
- C34B2.9 (Wsv299)
- tyra-2 (Tyramine receptor tyra-2)
- pha-1 (F-box domain-containing protein;FTH domain-containing protein)
- cpd-2 (Peptidase M14 domain-containing protein)
- twk-30 (Fibronectin type-III domain-containing protein)
- T10B10.4 (Glycine N-acyltransferase-like protein)
- ser-2 (G-protein coupled receptors family 1 profile domain-containing protein;Tyramine receptor Ser-2)
- F13E6.1 (D52 family tumor protein)
- pxn-1 (Peroxidasin homolog pxn-1)
- cox-7C (Cytochrome c oxidase polypeptide VIIc)
- mec-12 (Detyrosinated tubulin alpha-3 chain)
